Organism: Bos taurus
Source: Gene Ontology annotations
Aspect: molecular function
Evidence codes: IBA biological aspect of ancestor; IEA electronic annotation

Genes annotated directly (4):
- PARK7 (Parkinsonism associated deglycase): enables, IBA; IEA
- SESN2 (sestrin 2): enables, IBA
- SESN3 (sestrin 3): enables, IBA
- PXDN (peroxidasin): enables, IEA

Further genes annotated to more specific terms (36):
MGST3, CP, GPX3, MPO, MGST1, LTC4S, DUOX1, DUOX2, PTGS2, LOC783879, GSTA1, A0AAA9TM82, GPX8, A0AAA9S7P6, PRDX1, TXNRD1, GPX7, GPX2, TPO, GPX4, LPO, PTGS1, GPX5, PRDX5, GSTK1,
GPX1, PRDX2, MB, PRDX3, MGST2, CAT, A0ABI0P1I9, PTGES, PRDX4, ALOX5AP, PRDX6

GO term: oxidoreductase activity, acting on peroxide as acceptor
Catalysis of an oxidation-reduction (redox) reaction in which the peroxide group acts as a hydrogen or electron acceptor.
Identifier: GO:0016684
Parent terms: is a oxidoreductase activity
Child terms with annotated genes: peroxidase activity (39)
